GO term: regulation of cholesterol efflux
Species: Xenopus laevis
Database: Gene Ontology annotations
Description: Any process that modulates the frequency, rate or extent of cholesterol efflux. Cholesterol efflux is the directed movement of cholesterol, cholest-5-en-3-beta-ol, out of a cell or organelle.
Identifier: GO:0010874
Parent terms: is a regulation of cholesterol transport
Regulates: regulates cholesterol efflux
Aspect: biological process
Evidence codes: IEA electronic annotation; ISS sequence or structural similarity

Genes annotated directly (2):
- abca5.L (ATP binding cassette subfamily A member 5 L homeolog): acts upstream of or within, IEA
- lamtor1.S (late endosomal/lysosomal adaptor, MAPK and MTOR activator 1 S homeolog): acts upstream of or within, ISS
